Organism: Arabidopsis thaliana
Source: Gene Ontology annotations
Aspect: biological process
Further genes annotated only to more specific terms: 422
Evidence codes: IBA biological aspect of ancestor; IDA direct assay; IEA electronic annotation; IEP expression pattern; IGI genetic interaction; IMP mutant phenotype; ISS sequence or structural similarity; TAS traceable author statement

Genes annotated directly (145):
- NodGS (nodulin/glutamine synthase-like protein): acts upstream of or within, IEP PMID:21533644
- AT4G37290 (uncharacterized protein): involved in, IEP PMID:41514496
- LIF2 (RNA-binding (RRM/RBD/RNP motifs) family protein): involved in, IEP PMID:24914891
- LUG (transcriptional corepressor LEUNIG): involved in, IEP PMID:18390806
- AT2G26440 (Plant invertase/pectin methylesterase inhibitor superfamily): acts upstream of or within, IEP PMID:24367018
- CEJ1 (cooperatively regulated by ethylene and jasmonate 1): acts upstream of or within, IEP PMID:19618250
- BTI1 (VIRB2-interacting protein 1): acts upstream of or within, IMP PMID:29495267 | involved in, IEA
- EXO70H1 (exocyst subunit exo70 family protein H1): involved in, TAS PMID:21199889
- PRA1.E (prenylated RAB acceptor 1.E): involved in, IDA PMID:41981725
- NPR4 (NPR1-like protein 4): acts upstream of or within, IEP PMID:15634206
- LOL2 (lsd one like 2): acts upstream of or within, IEP PMID:12732715
- HSP70 (heat shock protein 70): acts upstream of or within, IEP PMID:18065690
- AT1G65490 (uncharacterized protein): acts upstream of or within, IEP PMID:31001913 | involved in, IEP PMID:31001913
- FRK1 (FLG22-induced receptor-like kinase 1): involved in, IEP PMID:38895612; IBA
- WRKY70 (WRKY DNA-binding protein 70): involved in, IEP PMID:14742872; IEP PMID:17965588; IEP PMID:22325892; IEP PMID:26433201
- RAT5 (Histone superfamily protein): acts upstream of or within, IEP PMID:16751347
- VDAC2 (voltage dependent anion channel 2): acts upstream of or within, IEP PMID:19326079 | involved in, IEA
- ELI3-2 (cinnamyl alcohol dehydrogenase 8): acts upstream of or within, IEP PMID:1464303
- DHS1 (3-deoxy-D-arabino-heptulosonate 7-phosphate synthase 1): acts upstream of or within, IEP PMID:1681544
- Hsp70-2 (Heat shock protein 70 (Hsp 70) family protein): acts upstream of or within, IEP PMID:18065690
- NHO1 (Actin-like ATPase superfamily protein): acts upstream of or within, IEP PMID:11226196
- WRKY29 (WRKY family transcription factor): involved in, IEP PMID:41981725
- CNGC12 (cyclic nucleotide-gated channel 12): acts upstream of or within, IGI with CNGC11 PMID:16461580
- BG3 (beta-1,3-glucanase 3): acts upstream of or within, IEP PMID:1824335
- BCS1 (cytochrome BC1 synthesi): involved in, IEP PMID:10518009; IEP PMID:16270229
- FBR12 (Eukaryotic translation initiation factor 5A-1 (eIF-5A 1) protein): acts upstream of or within, IEP PMID:18633122
- COX17 (cytochrome c oxidase 17): acts upstream of or within, IEP PMID:12177498
- CAM8 (calmodulin 8): involved in, IDA PMID:34638807
- WAKL10 (WALL ASSOCIATED KINASE (WAK)-LIKE 10): acts upstream of or within, IEP PMID:20126659
- AT5G56980 (cotton fiber protein): involved in, IEP PMID:17215350
- AT3G09830 (Protein kinase superfamily protein): acts upstream of or within, IEP PMID:25711411
- DMR6 (2-oxoglutarate (2OG) and Fe(II)-dependent oxygenase superfamily protein): acts upstream of or within, IGI with EDS1 PMID:15986928 | involved in, IEP PMID:25376907
- AT5G36920 (uncharacterized protein): acts upstream of or within, IEP PMID:31001913 | involved in, IEP PMID:31001913
- AtS40-3 (AtS40-3): acts upstream of or within, IEP PMID:20238146
- IRT1 (iron-regulated transporter 1): acts upstream of or within, IEP PMID:19121106
- CNGC15 (cyclic nucleotide-gated channel 15): involved in, IEP PMID:34456948
- PSKR1 (phytosulfokin receptor 1): involved in, IDA PMID:37973937
- ECS1 (ECS1): involved in, IEP PMID:8018872
- CYP81F2 (cytochrome P450, family 81, subfamily F, polypeptide 2): acts upstream of or within, IMP PMID:23073694
- CBP60G (Cam-binding protein 60-like G): acts upstream of or within, IEP PMID:19214217 | involved in, IDA PMID:20921422
- ERD15 (dehydration-induced protein (ERD15)): acts upstream of or within, IEP PMID:10550893
- MPK3 (mitogen-activated protein kinase 3): acts upstream of or within, IEP PMID:19318610
- LUH (LEUNIG-like protein): involved in, IEP PMID:18390806
- AT5G44585 (uncharacterized protein): involved in, IEP PMID:30715439
- AIG1 (P-loop containing nucleoside triphosphate hydrolases superfamily protein): acts upstream of or within, IEP PMID:8742710
- RLP51 (receptor like protein 51): involved in, IEP PMID:15305611
- PP2-B13 (phloem protein 2-B13): involved in, IEP PMID:38833485
- PME3 (pectin methylesterase 3): involved in, IEP PMID:21171891
- MYB29 (myb domain protein 29): acts upstream of or within, IMP PMID:23073694
- NPR1 (regulatory protein (NPR1)): acts upstream of or within, TAS PMID:11418339; IMP PMID:15842626; IMP PMID:23073694 | involved in, IEP PMID:22699612
- ACD5 (Diacylglycerol kinase family protein): involved in, IEP PMID:38895612
- AT1G65500 (uncharacterized protein): involved in, IEP PMID:31001913
- ATBETAFRUCT4 (Glycosyl hydrolases family 32 protein): involved in, IEP PMID:16807755
- CNGC11 (cyclic nucleotide-gated channels): acts upstream of or within, IGI with CNGC12 PMID:16461580
- WRKY11 (WRKY DNA-binding protein 11): involved in, IEP PMID:26433201
- ACBP3 (acyl-CoA-binding domain 3): acts upstream of or within, IEP PMID:22345636
- XLG2 (extra-large GTP-binding protein 2): involved in, IEP PMID:19825634
- CYP71A13 (cytochrome P450 family 71 polypeptide): acts upstream of or within, IEP PMID:17573535; IMP PMID:23073694
- VDAC4 (voltage dependent anion channel 4): acts upstream of or within, IEP PMID:19326079 | involved in, IEA
- AT2G17740 (Cysteine/Histidine-rich C1 domain family protein): involved in, IEP PMID:16678099
- AT5G45630 (senescence regulator (Protein of unknown function, DUF584)): acts upstream of or within, IEP PMID:20238146
- VDAC1 (voltage dependent anion channel 1): acts upstream of or within, IEP PMID:19326079 | involved in, IEA
- FER1 (ferretin 1): acts upstream of or within, IEP PMID:15998312; IMP PMID:15998312; IEP PMID:19121106
- PMEPCRA (methylesterase PCR A): acts upstream of or within, IEP PMID:24367018
- VPS34 (vacuolar protein sorting 34): involved in, IEP PMID:32117334
- PRA1.F4 (prenylated RAB acceptor 1.F4): involved in, IEP PMID:41981725
- PRA8 (PRA1 (Prenylated rab acceptor) family protein): involved in, IEP PMID:41981725
- WRKY46 (WRKY DNA-binding protein 46): involved in, IEP PMID:22325892
- bZIP1 (basic leucine-zipper 1): involved in, IEP PMID:18841482
- WRKY48 (WRKY DNA-binding protein 48): acts upstream of or within, IEP PMID:19825553
- AT1G22890 (uncharacterized protein): involved in, IEP PMID:31001913
- PCC1 (pathogen and circadian controlled 1): involved in, IDA PMID:14614626
- ELI3-1 (cinnamyl alcohol dehydrogenase 7): acts upstream of or within, IEP PMID:1464303
- SON1 (F-box and associated interaction domains-containing protein): acts upstream of or within, IMP PMID:12119368
- AT2G45220 (Plant invertase/pectin methylesterase inhibitor superfamily): acts upstream of or within, IEP PMID:24367018
- CNGC10 (cyclic nucleotide gated channel 10): involved in, IEP PMID:34456948
- FBS1 (F-box family protein): acts upstream of or within, IEP PMID:22325883
- EDS16 (ADC synthase superfamily protein): acts upstream of or within, IMP PMID:15842626
- AT2G36770 (UDP-Glycosyltransferase superfamily protein): involved in, IEP PMID:39861946
- ASB1 (anthranilate synthase beta subunit 1): acts upstream of or within, IEP PMID:8400875
- RFL1 (RPS5-like 1): acts upstream of or within, ISS PMID:10101179
- AAT1 (amino acid transporter 1): involved in, IEP PMID:24895758
- ATCSLA09 (Nucleotide-diphospho-sugar transferases superfamily protein): acts upstream of or within, IMP PMID:10323222
- TPS04 (terpene synthase 04): involved in, IEP PMID:18842097
- XLG3 (extra-large GTP-binding protein 3): involved in, IEP PMID:19825634
- PEN3: involved in, IEP PMID:23815470; IEP PMID:24889055
- EPS1 (HXXXD-type acyl-transferase family protein): involved in, IDA PMID:19036031
- PAD4 (alpha/beta-Hydrolases superfamily protein): involved in, IDA PMID:10557364
- EMB3142 (nuclear pore complex protein (DUF3414)): acts upstream of or within, IMP PMID:8725243
- AIG2 (AIG2-like (avirulence induced gene) family protein): acts upstream of or within, IEP PMID:8742710
- AT5G57890 (Glutamine amidotransferase type 1 family protein): acts upstream of or within, IEP PMID:8400875
- AT1G19020 (CDP-diacylglycerol-glycerol-3-phosphate 3-phosphatidyltransferase): acts upstream of or within, IEP PMID:32582244
- SARD1 (Calmodulin binding protein-like protein): involved in, IDA PMID:20921422; IDA PMID:21615571
- NHL3 (NDR1/HIN1-like 3): acts upstream of or within, IEP PMID:12059109 | involved in, IEP
- EP3 (homolog of carrot EP3-3 chitinase): involved in, IEP PMID:9426222
- AT5G03350 (Legume lectin family protein): acts upstream of or within, IEP PMID:24006883
- AT1G62660 (Glycosyl hydrolases family 32 protein): involved in, IEP PMID:16807755
- TLP1: acts upstream of or within, IDA PMID:15988566 | involved in, IEP PMID:15988566
- CYP79B2 (cytochrome P450, family 79, subfamily B, polypeptide 2): acts upstream of or within, IEP PMID:17573535; IMP PMID:23073694
- HR4 (homolog of RPW8 4): involved in, IEP PMID:22942755
- OPCL1 (OPC-8:0 CoA ligase1): involved in, IDA PMID:18267944
- AT2G33830 (Dormancy/auxin associated family protein): acts upstream of or within, IDA PMID:32227262
- PXMT1 (S-adenosyl-L-methionine-dependent methyltransferases superfamily protein): involved in, IEP PMID:28401908
- NOXY2 (uncharacterized protein): involved in, IEP PMID:23370715
- AT2G28400 (senescence regulator (Protein of unknown function, DUF584)): acts upstream of or within, IEP PMID:20238146
- LOX4 (PLAT/LH2 domain-containing lipoxygenase family protein): involved in, IEP PMID:12609040
- CPK31 (calcium-dependent protein kinase 31): involved in, IEP PMID:34456948
- WRKY53 (WRKY family transcription factor): involved in, IEP PMID:22325892
- LOX2 (lipoxygenase 2): involved in, IEP PMID:17313166
- AT1G69900 (Actin cross-linking protein): involved in, IEP PMID:38833485
- CYP79B3 (cytochrome P450, family 79, subfamily B, polypeptide 3): acts upstream of or within, IMP PMID:23073694
- SEU (SEUSS transcriptional co-regulator): involved in, IEP PMID:18390806
- FRO2 (ferric reduction oxidase 2): acts upstream of or within, IEP PMID:19121106
- MYB28 (myb domain protein 28): acts upstream of or within, IMP PMID:23073694
- AT1G29640 (senescence regulator (Protein of unknown function, DUF584)): acts upstream of or within, IEP PMID:20238146
- ACD6 (ankyrin repeat family protein): involved in, IEP PMID:14507999
- EXO70B2 (exocyst subunit exo70 family protein B2): involved in, TAS PMID:21199889
- CYP71A12 (cytochrome P450 family 71 polypeptide): acts upstream of or within, IEP PMID:17573535; IMP PMID:23073694
- PEN2: acts upstream of or within, IMP PMID:23073694
- AT4G00990 (Transcription factor jumonji (jmjC) domain-containing protein): involved in, IEP PMID:28650521
- EDR1 (Protein kinase superfamily protein): acts upstream of or within, IMP PMID:16565218
- MYB30 (myb domain protein 30): acts upstream of or within, IEP PMID:10571865
- PRB1 (basic pathogenesis-related protein 1): involved in, IEP PMID:12618363
- RING1 (RING/U-box superfamily protein): involved in, IEP PMID:18643987
- AT1G22885 (uncharacterized protein): involved in, IEP PMID:31001913
- CYP82G1 (cytochrome P450, family 82, subfamily G, polypeptide 1): involved in, IEP PMID:30967019
- AT4G10500 (2-oxoglutarate (2OG) and Fe(II)-dependent oxygenase superfamily protein): involved in, IEP PMID:25376907
- MYB51 (myb domain protein 51): acts upstream of or within, IMP PMID:23073694
- VDAC3 (voltage dependent anion channel 3): acts upstream of or within, IEP PMID:19326079 | involved in, IEA
- ASA1 (anthranilate synthase alpha subunit 1): acts upstream of or within, IEP PMID:1392592
- AP4.3A (protein kinase family protein): involved in, IEP PMID:9742960
- NRAMP3 (natural resistance-associated macrophage protein 3): acts upstream of or within, IEP PMID:19121106
- AT3G46080 (C2H2-type zinc finger family protein): involved in, IEP PMID:30315167
- BGLU42 (beta glucosidase 42): involved in, IEP PMID:25138267
- ATOZI1 (monopolar spindle protein (DUF1138)): acts upstream of or within, IEP PMID:7579170
- NRP1: acts upstream of or within, IEP PMID:17899171
- HDS (4-hydroxy-3-methylbut-2-enyl diphosphate synthase): acts upstream of or within, IMP PMID:16167903
- AT3G49480 (F-box/FBD/LRR protein): acts upstream of or within, IEP PMID:32937889
- HSK (homoserine kinase): acts upstream of or within, IGI with EDS1 PMID:15986928
- AT3G10260 (Reticulon family protein): acts upstream of or within, IMP PMID:29495267 | involved in, IEA
- AT5G65300 (uncharacterized protein): involved in, IEP PMID:33281837
- HIR2 (SPFH/Band 7/PHB domain-containing membrane-associated protein family): involved in, IDA PMID:42107120
- PAD3 (Cytochrome P450 superfamily protein): acts upstream of or within, IEP PMID:17573535; IMP PMID:23073694
- RTNLB3 (Reticulan like protein B3): acts upstream of or within, IMP PMID:29495267 | involved in, IEA
- AT2G36780 (UDP-Glycosyltransferase superfamily protein): involved in, IEP PMID:39861946

Genes annotated directly: involved in, IBA (36):
- AT5G59660 (Leucine-rich repeat protein kinase family protein)
- AT5G59670 (Leucine-rich repeat protein kinase family protein)
- AT1G51890 (Leucine-rich repeat protein kinase family protein)
- AT2G28990 (Leucine-rich repeat protein kinase family protein)
- AT2G19230 (Leucine-rich repeat transmembrane protein kinase protein)
- AT1G51870 (protein kinase family protein)
- AT5G59650 (Leucine-rich repeat protein kinase family protein)
- AT1G51805 (Leucine-rich repeat protein kinase family protein)
- IOS1 (Leucine-rich repeat protein kinase family protein)
- AT4G20450 (Leucine-rich repeat protein kinase family protein)
- AT1G51820 (Leucine-rich repeat protein kinase family protein)
- AT1G51850 (Leucine-rich repeat protein kinase family protein)
- AT3G21340 (Leucine-rich repeat protein kinase family protein)
- AT1G51860 (Leucine-rich repeat protein kinase family protein)
- AT3G46420 (Leucine-rich repeat protein kinase family protein)
- AT5G59680 (Leucine-rich repeat protein kinase family protein)
- AT1G51910 (Leucine-rich repeat protein kinase family protein)
- AT1G51810 (Leucine-rich repeat protein kinase family protein)
- AT2G19210 (Leucine-rich repeat transmembrane protein kinase protein)
- AT2G29000 (Leucine-rich repeat protein kinase family protein)
- AT1G07550 (Leucine-rich repeat protein kinase family protein)
- AT1G49100 (Leucine-rich repeat protein kinase family protein)
- AT1G51830 (Leucine-rich repeat protein kinase family protein)
- RHS6 (root hair specific 6)
- AT3G46340 (Leucine-rich repeat protein kinase family protein)
- AT2G14510 (Leucine-rich repeat protein kinase family protein)
- AT2G28970 (Leucine-rich repeat protein kinase family protein)
- AT2G28960 (Leucine-rich repeat protein kinase family protein)
- AT3G46350 (LRR receptor-like Serine/Threonine-kinase)
- AT4G29990 (Leucine-rich repeat transmembrane protein kinase protein)
- AT1G07560 (Leucine-rich repeat protein kinase family protein)
- AT2G14440 (Leucine-rich repeat protein kinase family protein)
- AT3G46370 (Leucine-rich repeat protein kinase family protein)
- AT5G16900 (Leucine-rich repeat protein kinase family protein)
- AT2G04300 (Leucine-rich repeat protein kinase family protein)
- AT3G46400 (Leucine-rich repeat protein kinase family protein)

Genes annotated directly: involved in, IEA (22):
- AT1G68230 (Reticulon family protein)
- AT2G01240 (reticulon-like protein B15)
- AT2G15280 (Reticulon family protein)
- AT2G24130 (Leucine-rich receptor-like protein kinase family protein)
- AT2G46170 (Reticulon family protein)
- AT3G10915 (Reticulon family protein)
- AT3G18260 (Reticulon family protein)
- AT3G19460 (Reticulon family protein)
- AT3G47090 (Leucine-rich repeat protein kinase family protein)
- AT3G47110 (Leucine-rich repeat protein kinase family protein)
- AT3G47570 (Leucine-rich repeat protein kinase family protein)
- AT3G47580 (Leucine-rich repeat protein kinase family protein)
- AT3G54120 (Reticulon family protein)
- AT3G61560 (Reticulon family protein)
- AT4G01230 (Reticulon family protein)
- AT5G39390 (Leucine-rich repeat protein kinase family protein)
- BTI2 (VIRB2-interacting protein 2)
- BTI3 (VIRB2-interacting protein 3)
- CERK1 (chitin elicitor receptor kinase 1)
- EFR (EF-TU receptor)
- PEPR2 (PEP1 receptor 2)
- RTNLB13 (Reticulan like protein B13)

Shown not to apply (5):
- AT1G20500 (AMP-dependent synthetase and ligase family protein): involved in, IDA PMID:18267944
- AT4G05160 (AMP-dependent synthetase and ligase family protein): involved in, IDA PMID:18267944
- AT4G19010 (AMP-dependent synthetase and ligase family protein): involved in, IDA PMID:18267944
- AT5G63380 (AMP-dependent synthetase and ligase family protein): involved in, IDA PMID:18267944
- DMR6 : involved in, IMP PMID:15986928

GO term: response to bacterium
Any process that results in a change in state or activity of a cell or an organism (in terms of movement, secretion, enzyme production, gene expression, etc.) as a result of a stimulus from a bacterium.
Identifier: GO:0009617
Synonyms: response to bacteria
Parent terms: is a response to other organism
Child terms with annotated genes: response to molecule of bacterial origin (56); response to symbiotic bacterium (2); detection of bacterium (3); defense response to bacterium (442)
